Organism: Homo sapiens
Source: miEAA, GO Annotations indirect mature

microRNAs (10):
hsa-miR-125b-5p, hsa-miR-130a-3p, hsa-miR-143-3p, hsa-miR-17-5p, hsa-miR-187-3p, hsa-miR-19a-3p, hsa-miR-203a-3p, hsa-miR-24-3p, hsa-miR-34a-5p, hsa-miR-452-5p

microRNA set: positive regulation of interleukin-33 production (GO:0150129)
